# cellular response to triterpenoid

Organism: Mus musculus
Source: Gene Ontology annotations
Aspect: biological process
Evidence codes: IEA electronic annotation

Any process that results in a change in state or activity of a cell (in terms of movement, secretion, enzyme production, gene expression, etc.) as a result of a triterpenoid stimulus.

Genes annotated directly (1):
- Actr3 (ARP3 actin-related protein 3): involved in, IEA

Identifier: GO:1905837
Parent terms: is a cellular response to lipid; is a response to triterpenoid
